microRNA set: actin filament binding
Species: Homo sapiens
Database: miEAA, miRPathDB GO Molecular function mature

microRNAs (7):
- hsa-miR-1-3p
- hsa-miR-125a-5p
- hsa-miR-133a-3p
- hsa-miR-146a-3p
- hsa-miR-218-5p
- hsa-miR-23a-3p
- hsa-miR-296-3p
